# PMC7338542-41389 2020 247 MOESM5 ESM.xlsx-BRN2 2 Of 3 UP 48 h-Symbol

Organism: Homo sapiens
Source: Enrichr library Rummagene signatures
Set type: gene sets mined from supplementary tables of open-access papers
Resource: https://rummagene.com/

Labelled up (499):
A2M AASS ABCA1 ABCB1 ACBD3 ACTA2 ACYP2 ADAMTS1 ADGRG6 AFF1 AFF4 AHR AK3 AKR1B10 AKR1B15 AKR1C1 AKR1C2 AKR1C3 AKR1C4 ALCAM ALKBH6 ALS2 ALX1 ANK3 ANKIB1
ANTXR2 APLP1 ARFGEF1 ARHGEF16 ARID3A ARID3B ARID5B ARL13B ARL4A ARPC5 ARSB ASCC3 ATF3 ATP9A BAZ1A BAZ2B BBX BCL6 BDNF BEX1 BEX2 BLOC1S2 BMP2K BST2 BTG1
C1GALT1 C1GALT1C1 C1QTNF6 CA13 CALCRL CAMK2D CASK CAV2 CBLB CBLN2 CBLN3 CCDC106 CCDC50 CCDC85A CCN1 CCN2 CCNDBP1 CD2BP2 CD36 CD47 CD55 CD70 CDC42SE2 CDH2 CDKN1A
CDKN2C CEBPD CFAP119 CFAP298 CFH CHIC2 CHMP5 CHN1 CHPT1 CHST2 CHSY3 CLIP3 CMAS CNIH1 CNR1 COBLL1 COG6 COL10A1 COL3A1 COL5A2 COLEC12 CPM CRIPT CRISPLD1 CSNK1G1
CSRNP1 CSRNP2 CTSC CTXN1 CUL4B CXADR CXCL16 CYFIP2 DAB2 DAPK1 DCAF6 DCN DCUN1D3 DDIT3 DDX10 DKK1 DMTF1 DNAJB2 DOCK11 DSC2 DST DYNC1I1 EEF1A2 EGR1 EGR2
EIF2AK2 EIF4G3 EIF5A2 ELAPOR2 ELMOD1 ELOVL4 EML1 EML4 ENPP1 EPB41L3 ERRFI1 EXOC6 EYA4 F3 FABP4 FAM110B FAM199X FAM3C FAM89B FBXO30 FERMT2 FGF13 FLRT2 FOS FOSB
FOXA1 FOXC1 FOXO1 FSTL5 GABARAPL1 GABARAPL3 GABRA2 GAS6 GCG GCLM GDI1 GID8 GJA3 GNAI1 GOLGB1 GOLIM4 GPNMB GPR37 GRIN1 GRPR GSKIP H2AC18 H2AC19 H2BC13 HAGH
HBP1 HELZ2 HERC4 HOXB2 HSD17B1 HSPH1 IER2 IFI35 IFI44 IFIT1 IFIT1B IFIT2 IFIT3 IFITM1 IFITM2 IFITM3 IPCEF1 IRF2BP2 IRF3 IRF7 IRF9 IRS2 ISG15 ISOC1 ITGA4
ITGAV ITGB1 ITM2B ITPR2 JAZF1 JMJD1C KBTBD11 KCNJ2 KCTD12 KCTD3 KCTD9 KDM5B KDM6A KIFC2 KITLG KLHL28 KLHL7 KRT10 KRT12 KRT17 KYNU LGALS8 LHFPL6 LIMCH1 LMBR1
LMBRD1 LMBRD2 LNPEP LOX LPP LRP10 LRRN3 LURAP1L MAL2 MAP1B MAP2 MARCKS MAT2B MBIP MDK MECOM MEF2C MEIS2 MET MFSD6 MID1 MINDY3 MMP3 MMP7 MMUT
MNDA MOXD1 MYO6 NAP1L3 NAPEPLD NCAM2 NCOA7 NEO1 NETO2 NFIL3 NFKB1 NGLY1 NME3 NME7 NPHP3 NPTN NPTX1 NSF NTN4 NUP42 OAZ2 OCIAD2 OGFRL1 OSBPL8 OSGIN2
OSTF1 OXSR1 P4HTM PAM PANX2 PAPSS1 PARM1 PARP8 PARP9 PBX3 PCDH18 PCDH7 PDE4D PDGFC PDGFD PEG10 PHF20L1 PHLDA1 PIK3C3 PJA2 PKIA PLA2G4A PLA2G7 PLAAT1 PLSCR3
PLXNB2 PMAIP1 PNPLA8 POLR2A PPARG PPM1B PPM1D PPM1E PPP1R16A PPP1R3F PPP2CA PPP2R5A PPP2R5E PPP3R1 PRDX2 PRDX5 PRKACB PROS1 PRPF3 PRSS12 PSTPIP2 PTGS2 PTHLH PTPRM PYHIN1
RAB3GAP2 RAB3IP RAB40A RAB40AL RAB40B RABAC1 RABGAP1 RALA RALGAPA1 RAPGEF2 RAPH1 RASSF7 RBMS1 RDH10 REEP2 RELN RFFL RFX7 RGL1 RGS2 RHBDD2 RHBDF1 RHOBTB3 RIMS2 RIPK2
RND3 RNF103 RNF11 RNF128 RNF213 RNF217 RPS6KA3 RRAGA RRAS RYR2 SACK1H SAMD14 SAMD5 SATB2 SCAMP1 SCFD1 SCG2 SCYL2 SDCBP SECISBP2L SELENOM SEMA3A SERF1A SERF1B SERINC1
SERINC3 SERP1 SERPINB1 SERPINB2 SERPINI1 SERTAD1 SGCE SGK1 SH3GL2 SHISA5 SHOC2 SIPA1L2 SLAIN1 SLC22A17 SLC25A42 SLC26A11 SLC35G2 SLC38A2 SLC4A7 SLC50A1 SLIT2 SLK SLMAP SMAP2 SMARCA1
SMG7 SMIM14 SMPDL3A SNRPN SNURF SOSTDC1 SOWAHC SOX4 SPATA2L SPATS2L SPCS3 SPINK1 SPP1 SPPL2A SPTAN1 SRGAP1 SSBP2 SSX2IP ST7 STAMBPL1 STARD13 STAT1 STAT2 STAT3 STRAP
STRN3 STXBP3 STXBP5 SUGT1 SUZ12 SYNJ1 SYT11 TBC1D19 TCEA2 TCEAL1 TEAD2 TENT5A TFIP11 TGFBR2 TIMP1 TJP1 TM2D1 TM7SF2 TM9SF2 TMEFF2 TMEM59 TMEM91 TMSB4X TMUB1 TMX3
TNFRSF12A TNFSF18 TOB1 TOP2B TOX2 TP53BP2 TPD52L1 TPM2 TPT1 TPT1P8 TRAPPC8 TRIB1 TRIM38 TRIM8 TRIP12 TRPT1 TSC22D1 TSPYL2 TUSC3 TWIST1 UBA1 UBE2E3 UBE2K ULBP1 ULBP2
ULBP3 USP11 USP38 UTS2B VAMP4 VCL VEGFC WARS1 WASL WDR41 WDR54 XPR1 YES1 YTHDC2 ZDHHC12 ZDHHC2 ZFP36 ZNF124 ZNF136 ZNF217 ZNF503 ZNF670 ZNF804A ZSWIM6

Study: PMC7338542
